# central nervous system morphogenesis

Organism: Bos taurus
Source: Gene Ontology annotations
Aspect: biological process
Evidence codes: IEA electronic annotation

The process in which the anatomical structure of the central nervous system is generated and organized. The central nervous system is the core nervous system that serves an integrating and coordinating function. In vertebrates it consists of the brain and spinal cord. In those invertebrates with a central nervous system it typically consists of a brain, cerebral ganglia and a nerve cord.

Genes annotated directly (1):
- WNT1 (Wnt family member 1): involved in, IEA

Further genes annotated to more specific terms (2):
SPTBN1, TIGD5

Identifier: GO:0021551
Parent terms: is a anatomical structure morphogenesis; part of central nervous system development
Child terms with annotated genes: central nervous system formation (2)
